Organism: Homo sapiens
Source: ChEA3 tissue library, prostate
Content: genes co-expressed with the factor in samples of this tissue

Co-expressed genes (300):
FAM228B, INTU, CCDC122, MTRFR, ZC3H11D, NOPCHAP1, KYNU, FGF13, KLRD1, ADAM32, FRK, RPAP2, CAPS2, SHISA9, PGM5P2, MIPOL1, ADAMTSL3, TMEM182, TCAF2, KIAA1328, AL023806.1, CLN5, PCDHA4, TOGARAM2, TPH2,
ASTN2, CCDC90B, ATP10B, PEAK1, HTN1, ZSCAN30, ALG11, FBXO15, FSIP2, TEX9, GADL1, ZNF670-ZNF695, ERVW-1, WTIP, SLFN12L, TMEM45A, C4BPB, STK33, B4GALNT2, ZNF519, KCNE4, MAB21L3, KIAA2012, PARP15, FAM241A,
SRD5A1, MYLK3, ZNF445, RILPL2, ASB3, CCDC30, MYORG, ATP9B, CCDC125, CYB5R4, TTC7B, SLC9A4, EFHC1, RP11-749H20.3, KPNA5, SULT1B1, EPPIN, WDPCP, HLA-DQA1, EYS, MCF2L2, INO80C, DDHD1, WHAMMP3, DPY19L2P2,
RP11-153M7.3, CCDC169, RPS6KA5, TBCK, RDH16, CCDC144A, OLA1P3, ZNF333, TBC1D8B, BLOC1S6, FCRL5, ORC4, HELB, KCNV1, RP11-10O17.1, SLC14A2, NXNL2, LCLAT1, C12orf76, CDH8, RP11-536C10.3, SFT2D2, SLC35E3, EFCAB6, ABCA9,
TIGD1, SPTLC3, SSBP2, XAF1, APOL4, ALPK1, ACOT11, TMEM212, CYB5R5, CTD-2554C21.2, CYP3A5, GSG1, MTO1, CDKL5, HTN3, ZNF493, REL, ZNF506, RP11-47I22.4, SPEF2, SCART1, RP5-1000K24.2, RP11-455G16.1, TCTN1, ZNF793,
ZNF470, AP002962.1, PLEKHA5, ZNF37BP, KLF8, SHC4, EFCAB3, CSMD3, OPHN1, CYP46A1, KIR3DX1, SLC27A5, RP11-307A17.2, AC008072.1, ATXN3, C4orf36, FAM221A, ZNF280D, SCD5, RABGAP1L, LINC02898, CMSS1, UGGT2, RP11-308D16.2, HTRA4,
MED9, C8orf34, ODF2L, KCNJ6, LDHAL6CP, CHST12, AKR1B15, TFPI, ZDHHC15, GLIPR1L2, ITK, C2CD3, SEPTIN7P2, ZNF347, BCAS3, CYSLTR1, ACSM2A, CFLAR, ABCA6, ASPA, RASEF, POU5F2, UNC80, LRRTM4, CSTPP1,
CACNA1A, SMAD2, MGAT4C, SPATA6L, NIBAN3, EPB41L4A, PPP5D1P, IGFL4, ADCY2, MAGI2, CECR7, TRAPPC3L, TSPAN10, CFAP54, POU2AF1, NEDD4, GYG2P1, ZNF26, ZFP14, IGHVII-30-43, CRYBB2P1, ANKRD36BP2, PPP2R2B, ZNF431, XKR9,
MORC4, KLHL33, CCDC144BP, STK3, ABCC9, TMC2, ARL10, MBD5, DCDC1, CA5A, ARHGAP15, PCSK5, HYKK, MCFD2, KIAA0825, CTD-2311M21.2, RP1-76C18.1, SZT2, NFX1, ZNF562, NTRK3, ZNF224, HLA-L, GTF2IRD2, RP11-124L9.2,
ABHD12B, KCNJ5, LRRC57, AC009299.4, ANKLE1, SFI1, ACBD7, REXO1L1P, HHLA1, GALR1, HINFP, PDE6A, ADGRE2, PRDM7, ROCK1P1, KCNK6, C15orf40, ZNF667, AC073333.1, ZNF429, CA5B, TAF8, CEP43, DYNAP, CACNB4,
TNR, KLHL6, HOOK3, CEP112, ZNF233, ZNF382, TESPA1, ZNF483, WHAMMP2, GNRHR2, CCDC148, LRCH3, RP11-484L7.2, ZBTB25, ZNF200, AC024560.3, ZNF814, HYDIN, RBM28, CATSPERG, ZNF383, PXYLP1, PPIP5K2, UTS2B, SSTR2,
FAM227A, FTO, SLC22A25, L2HGDH, BEST3, ANKRD36, ZNF850, USP49, ZNF37A, ZNF439, TBC1D32, NME7, GOLGA8R, RP11-646I6.3, FAM47E, OR11A1, KATNAL2, PRDM5, XKR4, REV3L, GABPB2, SHPRH, ARHGAP22, ZBTB8B, CACNG8

Transcription factor: ZNF471 (zinc finger protein 471)
